Disease: restrictive cardiomyopathy
Species: Saccharomyces cerevisiae S288C
Database: Alliance of Genome Resources disease annotations
Description: An intrinsic cardiomyopathy characterized by impaired ventricular filling, with normal or decreased diastolic volume of either or both ventricles typically resulting from increased stiffness of the myocardium.
Identifier: DOID:397
Synonyms: constrictive cardiomyopathy; primary restrictive cardiomyopathy; RCM; restrictive cardiomyopathies
Parent terms: is a intrinsic cardiomyopathy
Child terms with annotated genes: familial restrictive cardiomyopathy 6 (1)
Evidence codes: IEA electronic annotation

Associated genes (4):
- MLC1 (Mlc1p): implicated via orthology, IEA based on MYL3 (Hsa)
- MYO1 (myosin 1): implicated via orthology, IEA based on Mhc (Dme)
- OLE1 (stearoyl-CoA 9-desaturase): implicated via orthology, IEA based on Desat1 (Dme)
- PKC1 (protein kinase C): marker via orthology, IEA based on Prkcd (Rno)

Further genes annotated to more specific terms (1):
- SMY1 (Smy1p)
